# GOBP_COLLAGEN_METABOLIC_PROCESS

Organism: Mus musculus
Source: MSigDB 2026.2.Mm, GO biological process

collagen metabolic process

Members (136):
- Abcg2 (ATP binding cassette subfamily G member 2 (Junior blood group))
- Acvr1b (activin A receptor, type 1B)
- Adamts3 (ADAM metallopeptidase with thrombospondin type 1 motif 3)
- Adora2b (adenosine A2b receptor)
- Ager (advanced glycosylation end product-specific receptor)
- Antxr2 (anthrax toxin receptor 2)
- Arg1 (arginase, liver)
- Arrb2 (arrestin, beta 2)
- BC004004 (cDNA sequence BC004004)
- BC051665 (cDNA sequence BC051665)
- Bmp4 (bone morphogenetic protein 4)
- Cbx8 (chromobox 8)
- Ccl2 (C-C motif chemokine ligand 2)
- Ccn2 (cellular communication network factor 2)
- Ciita (class II transactivator)
- Col1a1 (collagen, type I, alpha 1)
- Col1a2 (collagen, type I, alpha 2)
- Col5a1 (collagen, type V, alpha 1)
- Col6a1 (collagen, type VI, alpha 1)
- Creb3l1 (cAMP responsive element binding protein 3-like 1)
- Cst3 (cystatin C)
- Cts3 (cathepsin 3)
- Cts8 (cathepsin 8)
- Ctsb (cathepsin B)
- Ctsj (cathepsin J)
- Ctsk (cathepsin K)
- Ctsl (cathepsin L)
- Ctsm (cathepsin M)
- Ctss (cathepsin S)
- Cygb (cytoglobin)
- Cyp7a1 (cytochrome P450, family 7, subfamily a, polypeptide 1)
- Ddr2 (discoidin domain receptor family, member 2)
- Dicer1 (dicer 1, ribonuclease type III)
- Emilin1 (elastin microfibril interfacer 1)
- Eng (endoglin)
- Ep300 (E1A binding protein p300)
- Errfi1 (ERBB receptor feedback inhibitor 1)
- F2 (coagulation factor II)
- F2r (coagulation factor II thrombin receptor)
- Fap (fibroblast activation protein)
- Fgfr3 (fibroblast growth factor receptor 3)
- Fn1 (fibronectin 1)
- Fosl2 (fos-like antigen 2)
- Gli2 (GLI-Kruppel family member GLI2)
- Got1 (glutamic-oxaloacetic transaminase 1, soluble)
- Hif1a (hypoxia inducible factor 1, alpha subunit)
- Id1 (inhibitor of DNA binding 1, HLH protein)
- Idua (iduronidase, alpha-L)
- Ihh (Indian hedgehog)
- Il10 (interleukin 10)
- Il10ra (interleukin 10 receptor, alpha)
- Il18 (interleukin 18)
- Il6 (interleukin 6)
- Il6ra (interleukin 6 receptor, alpha)
- Inhba (inhibin beta-A)
- Itga2 (integrin alpha 2)
- Itgb1 (integrin beta 1 (fibronectin receptor beta))
- Klf15 (Kruppel-like transcription factor 15)
- Larp6 (La ribonucleoprotein 6, translational regulator)
- Ltbp1 (latent transforming growth factor beta binding protein 1)
- Mfap4 (microfibrillar-associated protein 4)
- Mkx (mohawk homeobox)
- Mmp10 (matrix metallopeptidase 10)
- Mmp11 (matrix metallopeptidase 11)
- Mmp12 (matrix metallopeptidase 12)
- Mmp13 (matrix metallopeptidase 13)
- Mmp14 (matrix metallopeptidase 14 (membrane-inserted))
- Mmp15 (matrix metallopeptidase 15)
- Mmp16 (matrix metallopeptidase 16)
- Mmp17 (matrix metallopeptidase 17)
- Mmp19 (matrix metallopeptidase 19)
- Mmp1b (matrix metallopeptidase 1b (interstitial collagenase))
- Mmp2 (matrix metallopeptidase 2)
- Mmp20 (matrix metallopeptidase 20 (enamelysin))
- Mmp21 (matrix metallopeptidase 21)
- Mmp23 (matrix metallopeptidase 23)
- Mmp24 (matrix metallopeptidase 24)
- Mmp25 (matrix metallopeptidase 25)
- Mmp3 (matrix metallopeptidase 3)
- Mmp7 (matrix metallopeptidase 7)
- Mmp8 (matrix metallopeptidase 8)
- Mmp9 (matrix metallopeptidase 9)
- Mrc2 (mannose receptor, C type 2)
- Mrtfa (myocardin related transcription factor A)
- Myb (Myb proto-oncogene, transcription factor)
- Naglu (alpha-N-acetylglucosaminidase (Sanfilippo disease IIIB))
- Notch1 (notch 1)
- Nppc (natriuretic peptide type C)
- Nr1h4 (nuclear receptor subfamily 1, group H, member 4)
- P2rx7 (purinergic receptor P2X, ligand-gated ion channel, 7)
- P3h1 (prolyl 3-hydroxylase 1)
- P3h2 (prolyl 3-hydroxylase 2)
- P3h3 (prolyl 3-hydroxylase 3)
- P3h4 (prolyl 3-hydroxylase family member 4 (non-enzymatic))
- Pdgfb (platelet derived growth factor subunit B)
- Pdgfrb (platelet derived growth factor receptor, beta polypeptide)
- Plg (plasminogen)
- Plod1 (procollagen-lysine, 2-oxoglutarate 5-dioxygenase 1)
- Plod2 (procollagen lysine, 2-oxoglutarate 5-dioxygenase 2)
- Plod3 (procollagen-lysine, 2-oxoglutarate 5-dioxygenase 3)
- Ppard (peroxisome proliferator activator receptor delta)
- Pparg (peroxisome proliferator activated receptor gamma)
- Prdx5 (peroxiredoxin 5)
- Prkcd (protein kinase C, delta)
- Prss2 (serine protease 2)
- Rap1a (Rap1a member of RAS oncogene family)
- Rapgef3 (Rap guanine nucleotide exchange factor (GEF) 3)
- Rcn3 (reticulocalbin 3, EF-hand calcium binding domain)
- Retn (resistin)
- Retreg1 (reticulophagy regulator 1)
- Retreg2 (reticulophagy regulator family member 2)
- Retreg3 (reticulophagy regulator family member 3)
- Rgcc (regulator of cell cycle)
- Scx (scleraxis scleraxis bHLH transcription factor)
- Serpinb7 (serine (or cysteine) peptidase inhibitor, clade B, member 7)
- Serpine1 (serine (or cysteine) peptidase inhibitor, clade E, member 1)
- Serpinf2 (serine (or cysteine) peptidase inhibitor, clade F, member 2)
- Serpinh1 (serine (or cysteine) peptidase inhibitor, clade H, member 1)
- Smpd3 (sphingomyelin phosphodiesterase 3, neutral)
- Suco (SUN domain containing ossification factor)
- Tgfb1 (transforming growth factor, beta 1)
- Tgfb3 (transforming growth factor, beta 3)
- Tgfbr3 (transforming growth factor, beta receptor III)
- Tmem131 (transmembrane protein 131)
- Tnfrsf12a (tumor necrosis factor receptor superfamily, member 12a)
- Tns2 (tensin 2)
- Tnxb (tenascin XB)
- Tram2 (translocating chain-associating membrane protein 2)
- Trappc8 (trafficking protein particle complex 8)
- Ucn (urocortin)
- Uts2 (urotensin 2)
- Vim (vimentin)
- Vipas39 (VPS33B interacting protein, apical-basolateral polarity regulator, spe-39 homolog)
- Vps33b (vacuolar protein sorting 33B)
- Vsir (V-set immunoregulatory receptor)
- Wnt4 (WNT family member 4)

Exact source: GO:0032963
